microRNA set: Ppp2r1b
Species: Mus musculus
Database: miEAA, miRTarBase mature

microRNAs (1):
- mmu-miR-1199-5p
